regulation of protein localization
Mus musculus, miEAA, miRPathDB GO Biological process mature

microRNAs (6):
mmu-miR-151-3p, mmu-miR-206-3p, mmu-miR-463-3p, mmu-miR-378a-3p, mmu-miR-1a-3p, mmu-miR-378b
